# PD187424

Organism: Homo sapiens
Source: Probes & Drugs

Targets (11):
- HDAC10 (histone deacetylase 10): cellular pActivity 5.9
- HDAC11 (histone deacetylase 11): cellular pActivity 5.9
- HDAC6 (histone deacetylase 6): cellular pActivity 5.9
- HDAC9 (histone deacetylase 9): cellular pActivity 5.9
- HDAC1 (histone deacetylase 1): biochemical pActivity 5.9
- HDAC2 (histone deacetylase 2): cellular pActivity 5.9
- HDAC5 (histone deacetylase 5): cellular pActivity 5.9
- HDAC4 (histone deacetylase 4): cellular pActivity 5.9
- HDAC7 (histone deacetylase 7): cellular pActivity 5.9
- HDAC3 (histone deacetylase 3): cellular pActivity 5.9
- HDAC8 (histone deacetylase 8): cellular pActivity 5.9
